Sodium/calcium exchanger (SLC)
Therapeutic Target Database, clinical trial target

Synonyms: NaCaX; Na(+)/Ca(2+) exchanger; Mitochondrial sodium-calcium exchanger

Drugs by highest clinical status
Phase 2: CALDARET HYDRATE (modulator)
Investigative: SEA-0400 (inhibitor)
